Relations of Homo sapiens SNORD15B in curated interaction databases, through Pathway Commons

SNORD15B interacts with NOP58 (BioGRID) [PMID 33852194]; RNA18S5 (IntAct) [PMID 27184079]; TRIM25 (BioGRID) [PMID 29117863].